GSPT2 (Homo sapiens): relations recorded in curated interaction databases

GSPT2 interacts with AAR2 (BioGRID) [PMID 28515276]; ADSS2 (BioGRID) [PMID 27684187]; APOBEC3B (BioGRID) [PMID 33961781]; APOBEC3F (BioGRID) [PMID 33961781]; APP (BioGRID) [PMID 21832049]; ATG7 (BioGRID) [PMID 22863883]; ATP1A1 (BioGRID) [PMID 35681168]; ATP6V1C1 (BioGRID) [PMID 22863883]; ATXN2 (BioGRID) [PMID 33961781]; BCLAF1 (BioGRID) [PMID 33961781]; CASC3 (IntAct/BioGRID) [PMID 28514442, 33961781]; CCT2 (BioGRID) [PMID 22939629]; CLK2 (IntAct/BioGRID) [PMID 28514442, 33961781]; CLK3 (IntAct/BioGRID) [PMID 28514442, 33961781]; CTTN (BioGRID) [PMID 22863883]; DDRGK1 (BioGRID) [PMID 32807901]; DHX30 (IntAct/BioGRID) [PMID 28514442, 33961781]; DHX36 (BioGRID) [PMID 33961781]; ELAVL2 (IntAct/BioGRID) [PMID 28514442, 33961781]; ETF1 (IntAct/BioGRID/HPRD) [PMID 9712840, 18447585, 28514442, 29395067, 33961781]; FAM120A (IntAct/BioGRID) [PMID 28514442, 33961781]; GSPT1 (IntAct/BioGRID/HPRD) [PMID 9712840, 22863883, 28514442, 33961781, 35271311]; HDAC6 (BioGRID) [PMID 35676659]; HNRNPC (IntAct/BioGRID) [PMID 28514442, 33961781]; IDE (BioGRID) [PMID 22863883].
GSPT2 interacts with IGF2BP1 (IntAct/BioGRID) [PMID 28514442]; IGF2BP2 (BioGRID) [PMID 33961781]; IGF2BP3 (IntAct/BioGRID) [PMID 28514442, 33961781]; IREB2 (BioGRID) [PMID 33961781]; KIF1C (BioGRID) [PMID 33961781]; LARP1 (IntAct/BioGRID) [PMID 28514442, 33961781]; LARP1B (IntAct/BioGRID) [PMID 28514442, 33961781]; LARP4 (BioGRID) [PMID 33961781]; MAGOH (BioGRID) [PMID 33961781]; MAPT (IntAct) [PMID 35063084]; MKRN1 (BioGRID) [PMID 33961781]; MKRN3 (BioGRID) [PMID 33961781]; MOB3C (BioGRID) [PMID 37536630]; MOV10 (IntAct/BioGRID) [PMID 28514442, 33961781]; MYC (BioGRID) [PMID 35013218]; MYCN (BioGRID) [PMID 35013218]; NASP (BioGRID) [PMID 22863883]; NCBP1 (IntAct/BioGRID) [PMID 28514442, 33961781]; NCBP3 (IntAct/BioGRID) [PMID 28514442, 33961781]; NUAK2 (BioGRID) [PMID 33961781]; PABPC1 (IntAct/BioGRID/HPRD) [PMID 10358005, 14685257, 18447585, 23340509, 28514442, 33961781 and 1 more]; PABPC1L (BioGRID) [PMID 33961781]; PABPC4 (IntAct/BioGRID) [PMID 28514442, 33961781]; PABPC4L (IntAct/BioGRID) [PMID 28514442, 33961781]; PAIP1 (IntAct/BioGRID) [PMID 28514442].
GSPT2 interacts with PAPSS2 (BioGRID) [PMID 26344197]; PDE1C (IntAct/BioGRID) [PMID 28514442, 33961781]; PIH1D1 (BioGRID) [PMID 28515276]; PIP4K2C (IntAct/BioGRID) [PMID 28514442, 33961781]; PNN (BioGRID) [PMID 33961781]; PRKN (BioGRID) [PMID 35256949]; PUM1 (BioGRID) [PMID 33961781]; PUM2 (BioGRID) [PMID 33961781]; RALY (BioGRID) [PMID 33961781]; RBBP6 (IntAct/BioGRID) [PMID 28514442]; RBM14 (BioGRID) [PMID 33961781]; RBMS2 (BioGRID) [PMID 33961781]; RCHY1 (BioGRID) [PMID 35831314]; RDX (BioGRID) [PMID 22863883]; RNPS1 (BioGRID) [PMID 33961781]; RPL26L1 (BioGRID) [PMID 33961781]; SHMT1 (BioGRID) [PMID 22863883]; SHMT2 (BioGRID) [PMID 22863883]; SMG1 (IntAct/BioGRID) [PMID 16452507]; SNX1 (BioGRID) [PMID 22863883]; SNX2 (BioGRID) [PMID 22863883]; SRRM2 (BioGRID) [PMID 33961781]; SRSF1 (IntAct/BioGRID) [PMID 28514442]; SRSF10 (BioGRID) [PMID 33961781]; SRSF12 (IntAct/BioGRID) [PMID 28514442, 33961781].
GSPT2 interacts with STAT1 (BioGRID) [PMID 22863883]; STAU1 (BioGRID) [PMID 33961781]; STAU2 (BioGRID) [PMID 33961781]; SUGP2 (BioGRID) [PMID 33961781]; THRAP3 (BioGRID) [PMID 33961781]; TRA2A (BioGRID) [PMID 33961781]; TRA2B (BioGRID) [PMID 33961781]; TRAPPC11 (BioGRID) [PMID 35831314]; TRIM31 (BioGRID) [PMID 34650049]; TRIM67 (BioGRID) [PMID 36215168]; U2SURP (BioGRID) [PMID 33961781]; UBR5 (BioGRID) [PMID 21726813]; UFL1 (BioGRID) [PMID 32807901]; UPF1 (IntAct/BioGRID) [PMID 16452507, 18447585, 28514442, 33961781]; YBX1 (BioGRID) [PMID 33961781]; YBX3 (BioGRID) [PMID 33961781]; YTHDC1 (IntAct/BioGRID) [PMID 28514442, 33961781]; ZC3H11A (IntAct/BioGRID) [PMID 28514442, 33961781]; ZC3H18 (IntAct/BioGRID) [PMID 28514442, 33961781]; ZCCHC3 (IntAct/BioGRID) [PMID 28514442, 33961781]; ZDHHC18 (BioGRID) [PMID 30658672]; ZDHHC23 (BioGRID) [PMID 30658672]; ZFR (BioGRID) [PMID 33961781]; ZNF326 (BioGRID) [PMID 33961781]; ZRANB1 (BioGRID) [PMID 35944360].
GSPT2 is in a complex with HYCC1 (CORUM) [PMID 26571211]; PI4KA (CORUM) [PMID 26571211]; TTC7B (CORUM) [PMID 26571211].